Organism: Homo sapiens
Source: Enrichr library Rummagene transcription factors
Set type: gene sets mined from supplementary tables of open-access papers
Resource: https://rummagene.com/

Genes (278):
ABCD1, ABLIM3, ACE, ACHE, ACP3, ACSL5, ADAM19, ADRB2, AKR1B10, AKR1B15, ALCAM, ALDH1A3, ALS2CL, ANKRD10, ARFGEF3, ARHGAP24, ARHGAP42, ARHGDIB, ARL14, ARL4A, ARL4C, ATP9A, AXL, B3GNT3, BARX2,
BCL11A, BCO2, C1QTNF6, CA8, CASP4, CASP5, CATSPER1, CAVIN3, CCDC9B, CCK, CD22, CD33, CD59, CDH1, CDKN2C, CEMIP2, CHSY3, CLCN1, CLDND1, CMPK2, CNTN1, COBLL1, COL13A1, COL4A3, COL4A6,
CORO2B, CPA4, CPEB2, CPOX, CREB5, CYB5B, CYP24A1, DAPP1, DDIT4, DENND2A, DHRS3, DLGAP1, DMPK, DNAH5, DNAJC12, DPP4, DPYD, DRD1, DUSP5, DUSP6, DYNC1I1, DYSF, EFNA5, EFR3B, EGR1,
EGR3, EGR4, EHF, ELF3, EMP1, ENTREP1, ERAP1, ETS1, ETV1, ETV6, FA2H, FAM111A, FAM117B, FGF18, FRMD4B, FRMD5, FSTL4, FXYD5, GAB1, GALNT9, GASK1B, GFY, GLIS3, GNAI1, GPR15,
GPRC5A, H1-0, H2AC4, H2AC8, HDAC9, HERC4, HMGN5, HPGD, IFIT3, IL15, IL1RAPL1, IL1RN, IL20RA, IL31RA, INPP4B, INPP5D, IRAG1, IRS2, ITGA1, ITGA3, ITGA6, JAZF1, KCND3, KCNH3, KIAA1549L,
KITLG, KLK6, KLK7, KLRG2, KRT13, KRT15, KRT23, KRT7, KRT80, KRT86, KSR2, LAMA3, LAMB3, LAMC2, LAMP3, LCN2, LHFPL6, LIF, LONRF2, LOXL4, LYL1, MAML2, MAOB, MAP3K14, MAST4,
MB21D2, MDGA1, MECOM, MEIOSIN, MELTF, MGLL, MID1, MMP17, MMP20, MOSPD1, MPRIP, MSX2, MTUS1, MYH15, MYO1E, MYPN, NAB2, NECTIN3, NKAIN1, NOSTRIN, NR2F1, NRP2, NT5E, NTN4, NWD1,
NXPE3, OTUB2, P2RX7, PARP12, PCDH1, PDE4B, PHLPP1, PLAU, PLSCR4, PLXNA2, POU5F1, POU5F1B, PPP3CA, PRICKLE1, PRKG1, PROM2, PRSS23, PTK6, PTP4A1, PTPRR, PXDC1, PYGO1, RAB26, RASGRP3, RBP1,
RBPMS, REPS2, RNF128, RNF141, RNF152, RNF43, ROPN1, ROPN1B, RTN1, SACK1A, SCEL, SCG2, SDCBP2, SECTM1, SEMA3A, SEMA3D, SEMA7A, SERPINB1, SGCE, SH3KBP1, SH3RF2, SIGLEC6, SLC1A3, SLC46A3, SLC7A2,
SLC9A9, SLPI, SMAD6, SMARCA2, SMIM29, SMPD1, SNAI2, SNTB1, SOCS1, SOX9, SPNS3, SPTBN2, SSBP2, ST8SIA6, STARD13, STAT4, STING1, SULF2, SUSD2, SYT1, SYTL5, TBC1D19, TBX4, TCF7L2, TFPI,
TGIF1, THBS1, THSD4, TIMP2, TINAGL1, TINCR, TMEM139, TMEM40, TMEM61, TMPRSS11E, TNS4, TRHDE, TRIB1, TRPM8, TSPAN1, TTC9, UBE2E3, UPP1, WNT16, WNT3, WNT7B, XDH, ZCCHC12, ZCCHC18, ZDHHC2,
ZNF385B, ZNF608, ZNF804A

Gene set: PMC9822887-41598 2022 27261 MOESM10 ESM.xlsx-HCT116 Overlap TCF7L2 CTNNB1 lo-Unnamed 1 TCF7L2
Study: PMC9822887
